U5 snRNP (GO:0005682)
Homo sapiens, miEAA, GO Annotations indirect mature

microRNAs (335):
hsa-miR-643, hsa-miR-7106-5p, hsa-miR-1229-3p, hsa-miR-1285-3p, hsa-miR-4759, hsa-miR-3685, hsa-miR-23a-3p, hsa-miR-320a-3p, hsa-miR-6720-5p, hsa-miR-23b-3p, hsa-miR-6771-5p, hsa-miR-23b-5p, hsa-let-7b-5p, hsa-miR-3190-3p, hsa-miR-1206, hsa-miR-383-3p, hsa-miR-23a-5p, hsa-miR-376a-3p, hsa-miR-6859-3p, hsa-miR-6721-5p, hsa-miR-6089, hsa-miR-4531, hsa-miR-6785-5p, hsa-miR-1827, hsa-miR-4284,
hsa-miR-6874-5p, hsa-miR-4516, hsa-miR-10b-5p, hsa-miR-92a-3p, hsa-miR-125b-5p, hsa-miR-4659b-5p, hsa-miR-548x-5p, hsa-miR-500a-5p, hsa-miR-6883-5p, hsa-miR-4455, hsa-miR-7114-5p, hsa-miR-2467-3p, hsa-miR-6788-5p, hsa-miR-450a-1-3p, hsa-miR-802, hsa-miR-6829-3p, hsa-miR-3667-3p, hsa-miR-4717-5p, hsa-miR-1304-3p, hsa-miR-25-3p, hsa-miR-4680-5p, hsa-miR-3148, hsa-miR-4767, hsa-miR-4768-3p, hsa-miR-7703,
hsa-miR-151a-5p, hsa-miR-4746-3p, hsa-miR-4428, hsa-miR-938, hsa-miR-4793-3p, hsa-miR-1295b-3p, hsa-miR-4676-5p, hsa-miR-8064, hsa-miR-6840-3p, hsa-miR-6749-5p, hsa-miR-576-3p, hsa-miR-3714, hsa-miR-1247-3p, hsa-miR-4699-3p, hsa-miR-140-5p, hsa-miR-16-5p, hsa-miR-6752-5p, hsa-miR-548b-3p, hsa-miR-650, hsa-miR-1306-5p, hsa-miR-92b-3p, hsa-miR-4643, hsa-miR-4478, hsa-miR-5571-5p, hsa-miR-501-3p,
hsa-miR-1908-3p, hsa-miR-502-3p, hsa-miR-3689b-3p, hsa-miR-3622b-5p, hsa-miR-4447, hsa-miR-3614-3p, hsa-miR-498-5p, hsa-miR-1262, hsa-miR-4472, hsa-miR-5697, hsa-miR-6742-3p, hsa-miR-4456, hsa-miR-4330, hsa-miR-93-5p, hsa-miR-577, hsa-miR-1281, hsa-miR-6860, hsa-miR-4743-5p, hsa-miR-339-5p, hsa-miR-6884-5p, hsa-miR-6750-3p, hsa-miR-3679-3p, hsa-miR-744-5p, hsa-miR-1307-3p, hsa-miR-6791-5p,
hsa-miR-324-5p, hsa-miR-670-3p, hsa-miR-30b-3p, hsa-miR-6811-5p, hsa-miR-562, hsa-miR-6506-5p, hsa-miR-484, hsa-miR-30c-1-3p, hsa-miR-6836-3p, hsa-miR-5590-3p, hsa-miR-766-5p, hsa-miR-6807-5p, hsa-miR-649, hsa-miR-7160-5p, hsa-miR-4766-5p, hsa-miR-654-5p, hsa-miR-6512-3p, hsa-miR-3120-3p, hsa-miR-6849-3p, hsa-miR-4485-5p, hsa-miR-4738-3p, hsa-miR-340-5p, hsa-let-7a-2-3p, hsa-miR-6833-5p, hsa-miR-4292,
hsa-miR-218-5p, hsa-miR-4728-5p, hsa-miR-3612, hsa-miR-6086, hsa-miR-4418, hsa-miR-3913-5p, hsa-miR-424-3p, hsa-miR-26b-5p, hsa-miR-6803-5p, hsa-miR-192-5p, hsa-miR-509-5p, hsa-miR-4269, hsa-miR-190a-3p, hsa-miR-3689d, hsa-miR-4681, hsa-miR-6830-5p, hsa-miR-6858-3p, hsa-miR-4257, hsa-miR-7151-3p, hsa-miR-6500-5p, hsa-miR-5189-5p, hsa-miR-6511a-5p, hsa-miR-454-5p, hsa-miR-15a-3p, hsa-miR-5094,
hsa-miR-532-3p, hsa-miR-664a-5p, hsa-miR-4794, hsa-miR-6747-5p, hsa-miR-1273h-5p, hsa-miR-425-5p, hsa-miR-665, hsa-miR-296-3p, hsa-miR-377-5p, hsa-miR-578, hsa-miR-661, hsa-miR-2861, hsa-miR-4798-3p, hsa-miR-6852-5p, hsa-miR-3155a, hsa-miR-6746-5p, hsa-miR-508-5p, hsa-miR-3691-3p, hsa-miR-3689c, hsa-miR-642b-3p, hsa-miR-1910-3p, hsa-miR-4452, hsa-miR-7847-3p, hsa-miR-6077, hsa-miR-455-3p,
hsa-miR-4457, hsa-miR-4640-3p, hsa-miR-142-5p, hsa-miR-548aj-5p, hsa-miR-215-5p, hsa-miR-367-3p, hsa-miR-4470, hsa-miR-6774-5p, hsa-miR-6499-3p, hsa-miR-6880-5p, hsa-miR-5581-5p, hsa-miR-24-3p, hsa-miR-183-3p, hsa-miR-4327, hsa-miR-4422, hsa-miR-6842-5p, hsa-miR-6837-5p, hsa-miR-4318, hsa-miR-6511b-5p, hsa-miR-6851-5p, hsa-miR-3064-5p, hsa-miR-939-3p, hsa-miR-6778-3p, hsa-miR-374a-3p, hsa-miR-4772-3p,
hsa-miR-6823-5p, hsa-miR-4537, hsa-miR-4438, hsa-let-7e-5p, hsa-miR-6856-5p, hsa-miR-5703, hsa-miR-124-3p, hsa-miR-18a-3p, hsa-miR-5190, hsa-miR-6504-5p, hsa-miR-6808-5p, hsa-miR-149-5p, hsa-miR-3665, hsa-miR-6867-5p, hsa-miR-4736, hsa-miR-361-5p, hsa-miR-4649-3p, hsa-miR-106a-5p, hsa-miR-612, hsa-miR-330-3p, hsa-miR-675-5p, hsa-miR-6735-3p, hsa-miR-193b-3p, hsa-miR-6883-3p, hsa-miR-6513-5p,
hsa-miR-186-5p, hsa-miR-30c-2-3p, hsa-miR-27b-3p, hsa-miR-1205, hsa-miR-196a-3p, hsa-miR-6799-5p, hsa-miR-30c-5p, hsa-miR-10a-5p, hsa-miR-3650, hsa-miR-6888-5p, hsa-miR-6736-5p, hsa-miR-148b-3p, hsa-miR-4633-3p, hsa-miR-409-3p, hsa-miR-6886-3p, hsa-miR-99a-5p, hsa-miR-17-5p, hsa-miR-6890-3p, hsa-miR-6856-3p, hsa-miR-877-3p, hsa-miR-6741-3p, hsa-miR-3155b, hsa-miR-4668-5p, hsa-miR-106b-5p, hsa-miR-1226-3p,
hsa-miR-3929, hsa-miR-410-3p, hsa-miR-490-3p, hsa-miR-619-5p, hsa-miR-331-3p, hsa-miR-423-5p, hsa-miR-137-3p, hsa-miR-384, hsa-miR-3165, hsa-miR-1343-3p, hsa-miR-3911, hsa-miR-6780a-5p, hsa-miR-7110-5p, hsa-miR-4638-5p, hsa-miR-6779-5p, hsa-miR-940, hsa-miR-149-3p, hsa-miR-500a-3p, hsa-miR-6758-5p, hsa-miR-4701-3p, hsa-miR-5704, hsa-miR-183-5p, hsa-miR-551b-5p, hsa-miR-93-3p, hsa-miR-509-3-5p,
hsa-miR-541-3p, hsa-miR-4659a-5p, hsa-miR-6124, hsa-miR-6715b-5p, hsa-miR-887-5p, hsa-let-7g-3p, hsa-miR-32-5p, hsa-miR-4434, hsa-miR-1301-3p, hsa-let-7d-3p, hsa-miR-7113-5p, hsa-miR-6835-5p, hsa-miR-575, hsa-miR-548g-5p, hsa-miR-30b-5p, hsa-miR-7977, hsa-miR-2053, hsa-miR-196a-5p, hsa-miR-6134, hsa-miR-548e-5p, hsa-miR-642a-3p, hsa-miR-6516-5p, hsa-miR-3122, hsa-miR-6783-3p, hsa-miR-485-5p,
hsa-miR-4776-3p, hsa-miR-5011-5p, hsa-miR-766-3p, hsa-miR-3187-5p, hsa-miR-337-3p, hsa-miR-8080, hsa-miR-5186, hsa-miR-4466, hsa-miR-4276, hsa-miR-6751-5p, hsa-miR-5590-5p, hsa-miR-6752-3p, hsa-miR-574-5p, hsa-miR-6893-5p, hsa-miR-615-3p, hsa-miR-6504-3p, hsa-miR-660-3p, hsa-miR-4665-3p, hsa-let-7c-5p, hsa-miR-4685-5p, hsa-miR-6791-3p, hsa-miR-3622a-5p, hsa-miR-4722-5p, hsa-miR-4297, hsa-miR-5197-5p,
hsa-miR-381-3p, hsa-miR-8485, hsa-miR-548c-3p, hsa-miR-548f-5p, hsa-miR-376b-3p, hsa-miR-5089-5p, hsa-miR-3689a-3p, hsa-miR-4432, hsa-miR-363-3p, hsa-miR-5001-3p
